Organism: Mus musculus
Source: MSigDB 2026.2.Mm, Mammalian Phenotype Ontology

Members (9):
Adamts1, Bmp4, Lepr, Aga, Scarb2, Pax2, Aqp2, Ace, Fgf10

Gene list: MP_ABNORMAL_KIDNEY_CALYX_MORPHOLOGY
any structural anomaly of any of the branches of the renal pelvis that surround each renal papilla and collect urine
Exact source: MP:0004195
